microRNA set: mir-31
Organism: Homo sapiens
Source: miEAA, miRBase Family precursor

microRNAs (1):
- hsa-mir-31
